# miR-314-3p

Organism: Drosophila melanogaster
Source: TargetScan Fly 7.2
Method: predicted from conserved seed matches in 3' UTRs; 8mer sites are usually the strongest, then 7mer-m8 and 7mer-A1

Predicted targets whose best site is 7mer-a1 (102):
- Grip84 (Gamma-tubulin ring protein 84)
- CG17600 (uncharacterized protein)
- CG17260 (uncharacterized protein)
- mthl1 (methuselah-like 1)
- hoka (hoka)
- His3.3B (Histone H3.3B)
- Hr3 (Hormone receptor 3)
- CG31688 (uncharacterized protein)
- CG4313 (uncharacterized protein)
- CG14431 (uncharacterized protein)
- imd (immune deficiency)
- stau (staufen)
- pds5 (precocious dissociation of sisters 5)
- CG14767 (uncharacterized protein)
- Tasp1 (Taspase 1)
- CG8547 (uncharacterized protein)
- Pat1 (Protein interacting with APP tail-1)
- CG44325 (uncharacterized protein)
- MTA1-like (Metastasis associated 1-like)
- moody (moody)
- Idh3a (Isocitrate dehydrogenase 3a)
- CanB2 (Calcineurin B2)
- tun (tungus)
- Cdc7 (Cdc7 kinase)
- CG17159 (uncharacterized protein)
- nwk (nervous wreck)
- Paf-AHalpha (Platelet-activating factor acetylhydrolase alpha)
- CG17271 (uncharacterized protein)
- Edc3 (Enhancer of decapping 3)
- Syt14 (Synaptotagmin 14)
- pain (painless)
- Fer1 (48 related 1)
- Neto (Neuropilin and tolloid-like)
- Chpf (Chondroitin polymerizing factor)
- aqz (aaquetzalli)
- Root (Rootletin)
- Larp4B (La-related protein 4B)
- Lztr1 (Leucine zipper like transcription regulator 1)
- Notum (notum)
- Ype (Yippee)
- Arp8 (Actin-related protein 8)
- NK7.1 (NK7.1)
- RhoGAP71E (Rho GTPase activating protein at 71E)
- AGO1 (Argonaute-1)
- CG31637 (uncharacterized protein)
- Actn (alpha actinin)
- e(y)3 (enhancer of yellow 3)
- CG45088 (uncharacterized protein)
- kairos (kairos)
- Dop1R1 (Dopamine 1-like receptor 1)
- Tdrd3 (Tudor domain containing 3)
- Egfr (Epidermal growth factor receptor)
- Cnot4 (CCR4-NOT transcription complex subunit 4)
- RabX1 (RabX1)
- Pkc53E (Protein C kinase 53E)
- CG9932 (uncharacterized protein)
- cnir (cornichon related)
- CG6805 (uncharacterized protein)
- eIF3a (eukaryotic translation initiation factor 3 subunit a)
- CG14882 (uncharacterized protein)
- msl-3 (male-specific lethal 3)
- Ric (Ras-related protein interacting with calmodulin)
- CG32206 (uncharacterized protein)
- Tsp42El (Tetraspanin 42El)
- Crtc (CREB-regulated transcription coactivator)
- m-cup (mann-cup)
- SmD3 (Small ribonucleoprotein particle protein SmD3)
- Idh3g (Isocitrate dehydrogenase (NAD(+)) 3 non-catalytic subunit gamma)
- ScsbetaA (Succinyl-coenzyme A synthetase beta subunit, ADP-forming)
- Fili (Fish-lips)
- Ggt-1 (gamma-glutamyl transpeptidase)
- MTF-1 (Metal response element-binding Transcription Factor-1)
- shakB (shaking B)
- CG3246 (uncharacterized protein)
- CG11317 (uncharacterized protein)
- Tob (Transducer of ERBB2)
- CG43658 (uncharacterized protein)
- CG12912 (uncharacterized protein)
- CG5377 (uncharacterized protein)
- CG11638 (uncharacterized protein)
- CG46319 (uncharacterized protein)
- CG46321 (uncharacterized protein)
- CG1572 (uncharacterized protein)
- Liprin-gamma (Liprin-gamma)
- PDZ-GEF (PDZ domain-containing guanine nucleotide exchange factor)
- ssp2 (short spindle 2)
- CG31460 (uncharacterized protein)
- ninaE (neither inactivation nor afterpotential E)
- Cbp53E (Calbindin 53E)
- boly (borrelly)
- CG12990 (uncharacterized protein)
- bnl (branchless)
- gb (genderblind)
- Rfk (Riboflavin kinase)
- CG13048 (uncharacterized protein)
- rut (rutabaga)
- sob (sister of odd and bowl)
- side-IV (sidestep IV)
- CG31687 (uncharacterized protein)
- alpha4GT1 (alpha1,4-galactosyltransferase 1)
- CG7997 (uncharacterized protein)
- twin (twin)

Predicted targets whose best site is 7mer-m8 (54):
ari-1, Bcat, CanA-14F, CG10254, CG10505, CG1090, CG12290, CG17047, CG2698, CG4101, CG42788, CG43110, CG4374, CG46310, CG7142, CG8475, CG9636, CycY, D19A, dikar, dnc, dpr11, E(bx), EcR, ewg,
GlcAT-S, Hecw, Hipk, Hs6st, inv, Irbp18, meso18E, mim, Mpc1, norpA, ogre, para, Pgant1, PIG-K, pns, prod, pum, ras, Rchy1, Rilpl, Sh, side-V, stg1, Suv3, Ten-m,
TkR99D, Tsp42Ee, Vang, x16

Predicted targets whose best site is 8mer (32):
- AdamTS-A (ADAM metallopeptidase with thrombospondin type 1 motif A)
- Atf3 (Activating transcription factor 3)
- Bgb (Big brother)
- boi (brother of ihog)
- btsz (bitesize)
- CARPB (Carbonic anhydrase-related protein B)
- CG10077 (uncharacterized protein)
- CG10376 (uncharacterized protein)
- CG10948 (uncharacterized protein)
- CG2519 (uncharacterized protein)
- CG31098 (uncharacterized protein)
- CG45049 (uncharacterized protein)
- CG4766 (uncharacterized protein)
- CG6650 (uncharacterized protein)
- CG8944 (uncharacterized protein)
- CG9166 (uncharacterized protein)
- dpp (decapentaplegic)
- dpr9 (defective proboscis extension response 9)
- gbb (glass bottom boat)
- gek (genghis khan)
- Ggamma30A (G protein gamma subunit 30A)
- hth (homothorax)
- Mppe (Metallophosphoesterase)
- Mtl (Mig-2-like)
- par-1 (par-1)
- Pfk (Phosphofructokinase)
- phol (pleiohomeotic like)
- RalGPS (Ral GEF with PH domain and SH3 binding motif)
- sinu (sinuous)
- Sod3 (Superoxide dismutase 3)
- Synj (Synaptojanin)
- timeout (timeout)
